# ESCRT III complex disassembly

Organism: Homo sapiens
Source: Harmonizome dataset GO Biological Process Annotations 2023
Set type: biological process
Association: gene-biological process associations from curated gene annotations
Measurement: association by literature curation

Genes (10):
CHMP1A, CHMP1B, CHMP2A, CHMP2B, CHMP5, CHMP7, IST1, VPS4A, VPS4B, VTA1

Link: http://amigo.geneontology.org/amigo/term/GO_1904903
